abnormal salivary gland morphology
Mus musculus (genes given as human orthologs), Harmonizome dataset MPO Gene-Phenotype Associations

any structural anomaly of the saliva-secreting glands of the oral cavity (Mammalian Phenotype Ontology, MP_0000613)

Link: http://www.informatics.jax.org/searches/Phat.cgi?id=MP:0000613
Set type: phenotype
Association: gene-phenotype associations from phenotyping studies of knockout mice
Measurement: association by various assays depending on phenotype

Genes (49):
- AIRE (autoimmune regulator)
- BHLHA15 (basic helix-loop-helix family member a15)
- CCR7 (C-C motif chemokine receptor 7)
- CFTR (CF transmembrane conductance regulator)
- DCN (decorin)
- E2F1 (E2F transcription factor 1)
- ECE1 (endothelin converting enzyme 1)
- EDAR (ectodysplasin A receptor)
- EDN1 (endothelin 1)
- EDNRA (endothelin receptor type A)
- EGFR (epidermal growth factor receptor)
- FAM20C (FAM20C golgi associated secretory pathway kinase)
- FAS (Fas cell surface death receptor)
- FASLG (Fas ligand)
- FGF10 (fibroblast growth factor 10)
- FGFR2 (fibroblast growth factor receptor 2)
- GNPTAB (N-acetylglucosamine-1-phosphate transferase subunits alpha and beta)
- KCNN4 (potassium calcium-activated channel subfamily N member 4)
- KISS1 (KiSS-1 metastasis suppressor)
- MAP3K14 (mitogen-activated protein kinase kinase kinase 14)
- MARVELD2 (MARVEL domain containing 2)
- MMP14 (matrix metallopeptidase 14)
- MUC19 (mucin 19, oligomeric (gene/pseudogene))
- NKX2-3 (NK2 homeobox 3)
- NKX3-1 (NK3 homeobox 1)
- OCLN (occludin)
- PAX6 (paired box 6)
- PELI1 (pellino E3 ubiquitin protein ligase 1)
- PER2 (period circadian regulator 2)
- PGM3 (phosphoglucomutase 3)
- PITX1 (paired like homeodomain 1)
- POLB (DNA polymerase beta)
- PRDM16 (PR/SET domain 16)
- PTPN22 (protein tyrosine phosphatase non-receptor type 22)
- RET (ret proto-oncogene)
- RRM2B (ribonucleotide reductase regulatory TP53 inducible subunit M2B)
- RXRA (retinoid X receptor alpha)
- SATB2 (SATB homeobox 2)
- SEC23B (SEC23 homolog B, COPII component)
- SHH (sonic hedgehog signaling molecule)
- SIX1 (SIX homeobox 1)
- SOCS2 (suppressor of cytokine signaling 2)
- SOX2 (SRY-box transcription factor 2)
- TFCP2L1 (transcription factor CP2 like 1)
- TK1 (thymidine kinase 1)
- TOP3B (DNA topoisomerase III beta)
- TP63 (tumor protein p63)
- TRAF3IP2 (TRAF3 interacting protein 2)
- TWSG1 (twisted gastrulation BMP signaling modulator 1)
